# Leukemia secondary

Organism: Homo sapiens
Source: Enrichr library DisGeNET
Set type: genes associated with a disease
Resource: https://www.disgenet.org

Genes (22):
ABCB1, ABL1, ALL1, BCR, CBFA2T3, CD200, CD34, CSF3R, DAP, DNMT3A, EZH2, FLT3, HRX, ITGA2B, KMT2A, LPP, MTTP, NCAM1, NPM1, RUNX1, TOP2A, TRBV20OR9-2
